Disease: Lethargy
Species: Homo sapiens
Database: Comparative Toxicogenomics Database
Identifier: MESH:D053609

Marker or mechanism genes (4):
- ABAT (4-aminobutyrate aminotransferase): PMID 10407778
- ATG5 (autophagy related 5): PMID 26568842
- ATG7 (autophagy related 7): PMID 26568842
- IL1B (interleukin 1 beta): PMID 22143887
